microRNA set: negative regulation of timing of catagen (GO:0051796)
Species: Homo sapiens
Database: miEAA, GO Annotations indirect mature

microRNAs (3):
- hsa-miR-335-5p
- hsa-miR-9-5p
- hsa-miR-132-3p
